# PD128686

Organism: Homo sapiens
Source: Probes & Drugs

Targets (5):
- BMPR1A (bone morphogenetic protein receptor type 1A): biochemical pActivity 6.28
- BMPR1B (bone morphogenetic protein receptor type 1B): biochemical pActivity 6.38
- TGFBR1 (transforming growth factor beta receptor 1): biochemical pActivity 5.91
- ACVR1 (activin A receptor type 1): biochemical pActivity 7.0
- ACVRL1 (activin A receptor like type 1): biochemical pActivity 6.27
